Pathway: MET activates RAS signaling
Species: Rattus norvegicus
Database: Reactome, Enrichment Map gene sets
Identifier: R-RNO-8851805.1
Note: members projected from human orthologs

Genes (11):
- Grb2 (growth factor receptor bound protein 2)
- Hgf (hepatocyte growth factor)
- Hras (HRas proto-oncogene, GTPase)
- Kras (KRAS proto-oncogene, GTPase)
- Met (MET proto-oncogene, receptor tyrosine kinase)
- Muc20 (mucin 20, cell surface associated)
- Nras (NRAS proto-oncogene, GTPase)
- Ranbp10 (RAN binding protein 10)
- Ranbp9 (RAN binding protein 9)
- Shc1 (SHC adaptor protein 1)
- Sos1 (SOS Ras/Rac guanine nucleotide exchange factor 1)
